rsk
Homo sapiens, Harmonizome dataset GeneRIF Biological Term Annotations

Set type: biological term
Association: gene-biological term associations from literature-supported statements describing functions of genes
Measurement: association by literature curation

Genes (28):
- OSTF1 (osteoclast stimulating factor 1)
- RPS6KA1 (ribosomal protein S6 kinase A1)
- EIF4B (eukaryotic translation initiation factor 4B)
- PTPN11 (protein tyrosine phosphatase non-receptor type 11)
- PRKCA (protein kinase C alpha)
- CDC25B (cell division cycle 25B)
- MTOR (mechanistic target of rapamycin kinase)
- PDCD4 (programmed cell death 4)
- MAPK3 (mitogen-activated protein kinase 3)
- CEBPB (CCAAT enhancer binding protein beta)
- RPS6KA2 (ribosomal protein S6 kinase A2)
- YWHAB (tyrosine 3-monooxygenase/tryptophan 5-monooxygenase activation protein beta)
- CHRM1 (cholinergic receptor muscarinic 1)
- GAB2 (GRB2 associated binding protein 2)
- INS (insulin)
- FGFR1 (fibroblast growth factor receptor 1)
- NR4A1 (nuclear receptor subfamily 4 group A member 1)
- RPS6KB1 (ribosomal protein S6 kinase B1)
- S100B (S100 calcium binding protein B)
- CHEK1 (checkpoint kinase 1)
- FLNA (filamin A)
- CDC25A (cell division cycle 25A)
- MAPK7 (mitogen-activated protein kinase 7)
- MAPK1 (mitogen-activated protein kinase 1)
- EGFR (epidermal growth factor receptor)
- RPS6KA3 (ribosomal protein S6 kinase A3)
- BRAF (B-Raf proto-oncogene, serine/threonine kinase)
- CCT2 (chaperonin containing TCP1 subunit 2)
